# TOP2B (DNA topoisomerase II beta)

Organism: Homo sapiens
Source: TransmiR v3, ChIP-seq

Level 1: binding at a predicted promoter (53):
- hsa-mir-10396a
- hsa-mir-10396b
- hsa-mir-10401
- hsa-mir-1183
- hsa-mir-1200
- hsa-mir-1205
- hsa-mir-1206
- hsa-mir-1207
- hsa-mir-12136
- hsa-mir-1225
- hsa-mir-1303
- hsa-mir-1843
- hsa-mir-26b
- hsa-mir-3128
- hsa-mir-3158-2
- hsa-mir-3180-3
- hsa-mir-3180-5
- hsa-mir-3188
- hsa-mir-335
- hsa-mir-3648-1
- hsa-mir-3648-2
- hsa-mir-3661
- hsa-mir-3678
- hsa-mir-3686
- hsa-mir-4267
- hsa-mir-4292
- hsa-mir-4667
- hsa-mir-4729
- hsa-mir-4745
- hsa-mir-4746
- hsa-mir-4796
- hsa-mir-5089
- hsa-mir-5194
- hsa-mir-548d-2
- hsa-mir-548u
- hsa-mir-568
- hsa-mir-5704
- hsa-mir-5708
- hsa-mir-5787
- hsa-mir-607
- hsa-mir-6080
- hsa-mir-661
- hsa-mir-663a
- hsa-mir-6724-1
- hsa-mir-6724-2
- hsa-mir-6724-3
- hsa-mir-6724-4
- hsa-mir-6782
- hsa-mir-6791
- hsa-mir-6826
- hsa-mir-6862-2
- hsa-mir-7112
- hsa-mir-9-2

Level 2: binding at a promoter supported by high-throughput data (81):
hsa-mir-1204, hsa-mir-1226, hsa-mir-1244-1, hsa-mir-1273a, hsa-mir-1278, hsa-mir-1285-1, hsa-mir-1292, hsa-mir-1306, hsa-mir-1825, hsa-mir-1914, hsa-mir-2909, hsa-mir-30b, hsa-mir-30d, hsa-mir-3115, hsa-mir-3122, hsa-mir-3127, hsa-mir-3146, hsa-mir-3170, hsa-mir-3179-1, hsa-mir-3179-4, hsa-mir-3199-2, hsa-mir-340, hsa-mir-3610, hsa-mir-3618, hsa-mir-3662,
hsa-mir-3684, hsa-mir-3912, hsa-mir-3922, hsa-mir-3935, hsa-mir-3939, hsa-mir-4263, hsa-mir-4424, hsa-mir-4447, hsa-mir-4448, hsa-mir-4461, hsa-mir-4467, hsa-mir-4485, hsa-mir-4519, hsa-mir-4651, hsa-mir-4653, hsa-mir-4688, hsa-mir-4721, hsa-mir-5090, hsa-mir-548n, hsa-mir-548o-2, hsa-mir-548s, hsa-mir-550a-1, hsa-mir-553, hsa-mir-590, hsa-mir-593,
hsa-mir-616, hsa-mir-621, hsa-mir-625, hsa-mir-634, hsa-mir-640, hsa-mir-641, hsa-mir-647, hsa-mir-6509, hsa-mir-6511b-1, hsa-mir-6734, hsa-mir-6759, hsa-mir-6770-3, hsa-mir-6772, hsa-mir-6779, hsa-mir-6781, hsa-mir-6802, hsa-mir-6803, hsa-mir-6804, hsa-mir-6816, hsa-mir-6836, hsa-mir-6837, hsa-mir-6838, hsa-mir-6848, hsa-mir-6874, hsa-mir-6892,
hsa-mir-765, hsa-mir-941-1, hsa-mir-941-2, hsa-mir-941-3, hsa-mir-941-4, hsa-mir-941-5
